Gene list: regulation of muscle contraction
Species: Homo sapiens
Database: Harmonizome dataset GO Biological Process Annotations 2023
Description: Any process that modulates the frequency, rate or extent of muscle contraction. (Gene Ontology, GO_0006937)
Link: http://amigo.geneontology.org/amigo/term/GO_0006937
Set type: biological process
Association: gene-biological process associations from curated gene annotations
Measurement: association by literature curation

Genes (30):
ANXA6, ATP1A2, CACNA1S, CACNB1, CACNG1, CAV1, CHRM2, CHRNA3, CNN1, DAPK3, ENO1, KCNA1, KCNB2, MYBPC3, MYBPH, MYL2, MYL3, MYL5, MYL9, MYLK2, NMUR2, PLCE1, PPP1R12B, SRI, TNNC1,
TNNC2, TNNI1, TNNT1, TNNT3, TPM1
